Cebpe (CCAAT/enhancer binding protein epsilon) (part 2 of 2)
Mus musculus, TFLink, small- and large-scale evidence

Targets, continued:
Itprid2, Smchd1, Kifc5b, Nadk2, A330017A19Rik, Tnrc18, Cables1, Rock2, Yipf2, Pold3, Rhoq, Akt2, Arhgap19, Zfp518a, Wfs1, Slc8a2, Ptma, Riox1, Lman1, Stxbp2, R3hcc1, Csde1, Imp3, Serpini1, Abcf1,
Pcif1, Ccdc170, Zscan20, Ap1b1, Banf1, Adgrl3, Cactin, Tecr, Pop1, Rrp15, Tmem87a, Mamdc4, Mttp, Actr5, Abhd17b, Arrdc4, Eef2kmt, Btnl9, Nop58, Arfip2, Dnai7, Acad9, Sec24a, Spsb3, Ercc6l,
Snx5, Xrn1, Rccd1, Dlx4, Pan2, Flot1, Ccdc77, Stfa1, M1ap, Gtf2ird1, Ptpn7, Mrfap1, Abcd1, Igkv1-131, Naa60, Nab1, Dnase1l3, Angel2, Hprt1, Kcnab2, Endov, Gm10961, Tctn3, Aim2, Aar2,
Nek10, Trim27, Tst, Stk40, Ncbp3, Rab7, Mtbp, Ap4e1, Tlr4, Stk38, Nek6, Rnf144b, U2af1l4, Ralgapa1, Iscu, Cep78, Plekhf2, Rrp8, Tpx2, Trim30a, Calcoco1, Coxfa4l2, Thbs4, Anks3, Tmx2,
Psme3ip1, Polr3h, Mcrs1, Muc4, Crcp, Kiaa0895, Srsf7, Gtpbp10, H2ac8, Wwox, Tmem91, Vcp, E030018B13Rik, Fam219a, Tor1aip1, Ntrk1, Polr3gl, Fermt3, Ogfod2, Sgms2, Dennd3, 2310033P09Rik, Elp6, Miga2, Lsp1,
Rnf5, Srd5a1, Surf2, Dctpp1, Tbc1d10b, Mafg, Tyw5, Rab5if, Vmn1r4, Hscb, Gpr160, Sirpd, Bloc1s1, Ngp, Aqp9, Gzf1, Arsg, Ipo4, Ankrd27, Mgat4a, Lck, Phf23, Bend6, Cdk5, Xtbd1,
Hyou1, Cox7a2l, Gdf5, Srrm2, Chd4, Pias3, Rab28, Timm22, Cep295, Tfb2m, Nek1, Tmem87b, Mrpl45, Commd4, Nob1, Tcof1, Atp6v1g1, Usp20, Zfp617, Ces1d, Cct3, Ech1, Kifc2, Snrpc, Ap4m1,
Ankrd22, Aspscr1, Fcgr3, Mmgt1, Nme8, Slc2a6, Stx3, 1810024B03Rik, Adipor2, Txndc12, Wdr18, Prmt7, Trmt6, Ilf2, P2ry13, Cttn, Nelfa, Patj, Atp10d, Arid5b, Spef2, Bcorl1, Dync1i2, Zfp263, Scmh1,
Abtb2, Spred2, Tex10, Ubald1, Samsn1, Engase, Sec14l1, Rps10, Ctr9, Pabpc4, Ublcp1, Stx19, Nagpa, Tgfb1i1, Tmem123, Slc11a2, Traf3ip3, Lnx2, Atp2c2, Cpeb4, Klra2, Hck, Tcerg1, Pnp, Rnase2a,
Dnaaf4, Zbtb37, Ear6, Slc66a3, Mthfd1l, Chmp5, Ppp4r3b, Ugp2, Nktr, Gpbp1l1, Tmem179b, Cenpo, Rgs9bp, Rras, Tcf3, Pdpk1, Cyp2j7, Hsd17b7, Inpp5j, Gabbr1, Zc3h7a, Actr6, Morf4l2, Coro1c, Dip2a,
B4galt5, Aen, Polr2a, Smad6, Tsen34, Noazfp, Itsn1, Psme1, Raf1, Lamtor4, Actn3, Eapp, Timmdc1, Hnrnpf, Plbd1, Bloc1s4, Trim37, Ncoa7, Stxbp3, Zfp473, Fam78a, Rpl10, Fbxl4, Klhl23, Catsperg1,
Rnf43, Pes1, Baz2b, Plcxd2, Mknk2, Sclt1, Cntd1, Gk5, Sf3b3, Usp22, Aldh1l2, Celf1, Uspl1, Psmb5, Ubl4a, Gadd45b, Gga3, Agpat5, Ube3c, Rnf44, Nos2, Pcgf3, Ssna1, Atp6ap1, Pank1,
Ccl9, Snapin, Insrr, Podxl2, Fpr1, Ccdc51, Clns1a, Odr4, Arhgap27, Slc9a5, Clip2, Ctbp2, Gm27029, Rab11a, Krtap8-1, Esrp2, Trim59, Spryd4, Rwdd1, Baz2a, Dact3, Rad52, Vipr2, Stx6, Impact,
Arel1, Hnrnpc, Mtcp1, Tmem120b, Aldoa, Vdac2, Mfsd11, Dmrt1, Pdzd9, Lyrm9, Rassf2, Naga, Evi2b, Pfdn4, Dnajb12, Atp5mc1, Tbkbp1, Tnfrsf14, Dok2, Hmg20b, Atp5mf, Cebpzos, Taf10, Mgmt, Bckdha,
Vps37a, Hat1, Atp1b3, Desi1, Tob2, Cln5, Atxn7l3, Gsr, Atosb, Pcmt1, Caml, Plgrkt, Shf, Dynlt2b, Snrpg, Dhx37, Ptp4a1, Lpp, Tnfsf13, Pclaf, Rprd2, Atp2a3, Mboat7, Fam193a, Becn1,
Atp6v0a2, Etfrf1, Afg3l2, Poglut2, Gpld1, Calr, Nyap2, Kctd2, Zfp397, H2ac6, Efcab14, Plin3, Tnfaip2, Rap2a, Uba5, Spindoc, Zcchc4, Gatb, Mdh1, Ogdh, Mff, Sarm1, Neurl3, Ndfip1, Crem,
Chid1, Tmco6, Cdc25a, Zfp110, Prkar1b, Rreb1, Rbm4b, Pigk, Tgif1, Thtpa, Alkbh1, Pbk, Rpl8, Ppip5k2, Csnk1g1, Casc3, Cstf2t, Ube2o, Golph3l, Slc25a33, Arid4a, Orc5, Rbm6, Capn9, Ppp1r7,
Psmd10, Capzb, Scp2, Gm21974, Nosip, Trem3, Acsl3, Tmem161a, Abcd3, Hmgn5, H2-D1, Atf5, Rcc1l, 4930519G04Rik, Cbln3, Zfyve21, Cd37, Specc1l, Spi1, Poll, Map1lc3a, Sec22c, Rab1a, Ado, Med8,
Ggps1, Prpf31, Pabpn1, Poc5, Rnf25, Dph3, Tceanc2, Zfp280c, Lsm7, Agbl5, Mrpl37, Pask, Hnrnpul2, Stat3, Zfp874b, Tbc1d23, Entpd6, Atp1a3, Trp53inp2, Fem1a, Ube2d3, Ttc5, Ing3, Gm9958, Spmip7,
Galnt9, Patz1, Klf11, Nxf1, Smg1, Vps37b, Ssb, Glb1, Ampd3, Alkbh3, Pex6, Dnai1, Ddx17, 2810408A11Rik, Lrg1, Gm19684, Chst11, Atosa, Kdm7a, Fnip1, 2700049A03Rik, Meis1, Cfap210, Erln, Sema6c,
Mospd1, Rapsn, Luc7l2, Dynlt4, Wwp2, Adgrg3, Mapk6, Cog4, Shq1, Cript, Bbx, Ess2, Cdk4, Fosl1, Nfe2l1, Ccrl2, Ift27, Nde1, Lrrc24, Sptlc2, Akap10, Numbl, Arl1, Bckdhb, Tspyl2,
Adamtsl5, Myadml2, Pex19, Ddx46, Igbp1, Gtf2e1, Pcdhgb5, Zfp712, Sdf4, Mthfd2, Slc40a1, Ptdss1, Dhcr7, Trip10, Gskip, Mrpl30, Coro2a, Cenpb, Isca1, Dnpep, Ncdn, Orc1, Ssbp2, Pja1, Rab13,
Rhoh, Chchd7, Brwd1, Mast3, Hps3, Btg1, Prpf4, Wdr4, Fam174c, Bcl2l1, Blvra, Nrarp, Rad21, P2rx7, Tmigd1, Gmnn, Cnot7, Abcf2, Cks1b, Ccnt1, Zfp213, Lrrfip2, Garin3, Tom1, Nck2,
Nudt5, Agtpbp1, Zfp65, Tmem222, Nsa2, Hikeshi, Usf1, Caprin1, Azin1, Drc2, Glipr2, Mettl14, Kctd5, Cox17, Clec16a, Hook2, Crat, Uqcc5, Lrrc63, Rbks, Tars2, Wdtc1, Nif3l1, Foxred2, Stmn1,
Tomm6, Slc50a1, Pstpip1, Ggt1, Ccdc91, Etfb, Hspa14, Mgat4b, Tfg, Creb3, Hlx, Vps50, Ran, Hspa1a, Slx4ip, Scel, Ap2b1, Noc3l, Cul4b, Dus3l, Fam107b, Psmb4, Csf1r, Rps21, Nthl1,
Cyp24a1, H13, Ints11, Hdac11, Fgf21, Six5, Ctsc, Nhlrc3, 2310034G01Rik, Bltp3a, Ogt, Zbtb44, Ccnk, Als2cl, Ash1l, Vta1, Ift46, Mtmr10, Irf2, Fth1, Atox1, Wee2, Adgre4, Gnl3l, Ccl3,
Map2k6, Arhgap23, Zfp143, Kcnb1, Chmp4b, Fam204a, Zfyve27, Mospd3, Hist1h2ap, Gpr84, Ccdc47, Flna, Zscan22, Zfp236, Nhej1, Ltn1, Zbtb10, Orai3, Pitpnb, Taldo1, Egln2, Selenop, Ap1s2, Jrkl, Tmem43,
Pmpcb, Dtl, Ypel3, Fancf, Arvcf, Mrpl50, Fau, Psenen, Arpp19, Snx33, Mrpl41, Eif5b, Babam1, Tln1, Cnpy3, Erg, Gtf2h2, Dym, Tmbim1, Mcemp1, Gm42878, Ralgds, Cox10, Glis3, Tufm,
9830107B12Rik, Oxr1, Rnf130, Anp32a, Csnk1d, Klhl22, Tpra1, Slc26a11, Ccdc38, Chchd4, Trim25, Cxadr, Psen2, Ero1a, Tmem79, Cilk1, Hoxa9, Phlpp1, Nol8, Pla1a, Thg1l, Dcakd, Wdfy4, Rangap1, Atp9b,
Wdsub1, Ccdc126, Ppp2r3d, Alg9, Smg5, Ccdc163, Rhobtb1, Nhp2, Mrps11, Atp6v1a, Ppil2, Lias, Blzf1, Tbc1d17, Prkab2, Med19, Gm10382, Eno1, Appl2, Ruvbl1, Cdiptos, Tll2, Eprs1, Tmem127, Pdxp,
Hypk, Cdca7l, Pcdh7, Mapkbp1, Slc16a14, Tor3a, Ccdc32, Gm16253, Vmp1, Slc25a17, Slc35e3, Ggct, Tubgcp4, Dgat1, Dnajb11, Ints1, Matr3, Ppp1r15b, Tiam1, Spidr, Glg1, Epg5, Ikzf5, Pilrb1, Snrnp200,
Rabep1, Immp1l, Atat1, Samd13, Rara, Tmem126b, Cox20, Mrnip, Myh10, Xrn2, Snrnp25, Acot9, Pym1, Pnkp, Bicd2, Rgp1, Zfp141, Rdm1, Gmeb2, Snx11, Ttc4, Slc36a4, Sec23b, Zbtb20, Mbd5,
Slc15a3, Cdc42bpa, Aldh4a1, Cldn15, Sf1, Klrb1b, Klc3, Hdlbp, Ctsl, Adck5, Ubxn1, Gipc1, Mgam, Chadl, Def6, Snrpd2, Ncf2, Tsc22d3, Ifih1, Prnp, Zfp971, Dgcr8, Spata6l, Pnrc1, Mcm4,
Gpr4, Sp140l1, Ldhb, Ank3, Hgsnat, Asgr2, Cdkn2aip, Gramd1a, Ebna1bp2, Wasl, Srrt, Znrf3, 6430550D23Rik, H2-Eb1, Chac1, Calcrl, Dido1, Xdh, Tfec, Uvrag, Ubap2l, Trim44, Lman2, Osbpl1a, Rhob,
Ppm1m, Ahi1, Rbbp4, 4933406P04Rik, Zmym6, Acbd5, Sh3bp4, Elapor1, Gadd45a, Tob1, Eef1g, Slc22a5, Rhof, Med18, Slc25a12, Sfxn4, Mis18bp1, Kmt5a, Dedd2, Dhx34, Myo1c, Eif4a1, Mycbp2, Rheb, Prdm4,
Ifnlr1, Pef1, Lrpap1, Shcbp1, Acat1, Pskh1, Nat8f1, Fbxl13, Fry, Ciapin1, Klhl3, Ppfia3, Ptpn22, Tdg, Fuca1, Tbp, Npr1, Nup153, Bckdk, Camk2g, Akirin2, Ap3d1, Apaf1, Retreg1, Tma7,
Tpm3, Cbfb, Kpna4, Btf3l4, Id1, Lrpprc, Csrp1, Fkbp4, Zfp866, Tefm, Odad4, Zbtb38, Chka, Dhx38, Fnbp4, Eloc, Slc27a2, Rasal2, Atf1, Stim1, Mdfic, Lrrc73, Fcrla, Ppp2r2a, Cdca3,
Acvrl1, Emsy, Pdxdc1, Sirt4, Ddx3x, Mcm6, D5Ertd579e, Proser1, Kmt2d, Ylpm1, Fcgr2b, Rab11fip1, Zdhhc12, Recql4, Mrpl22, Clec2d, Slc7a1, Rabggta, Snrnp48, Dennd5a, Inpp5f, Cnbd2, Zfpl1, Plod3, E030030I06Rik,
Slc5a11, Ralgps1, Asz1, Txn2, Kiz, Zbtb49, Prr19, Atg5, Arnt, Cars2, Zfp667, Mdm2, Rest, Axl, Nptn, Ogg1, Gpat4, Commd1, Ston2, Git2, Slk, Cdr2, Tmem115, Selenos, Zbtb8os,
Pan3, Ica1, Scrib, Celsr3, Zfp1006, Pabir1, 2310061I04Rik, Ankrd50, Calu, Fbl, Ddx18, Clint1, Gm21992, Sac3d1, Med9, Sec23a, Muc20, Rcbtb2, Hirip3, Aoah, Cdc14a, Kif13a, Agpat1, Uqcrfs1, Nt5dc3,
Mmp9, Tmem40, Crnkl1, Phkg2, Dmrtc2, Mphosph10, Fgd4, Tmem203, Aaas, Pdcd6ip, Wrap73, Sox4, Mpg, Mthfd1, Lst1, Axin1, Gnl2, Tmbim6, Farsa, Thbs1, Cyp51, Srgap2, Trpm8, Zc3h3, Neu1,
P2ry10, Wbp11, Fam227b, Emd, Phf13, Dmap1, Cchcr1, Cbarp, Pkm, Bco2, B9d2, Nelfb, Dnaja3, Cfp, Ppp2r5b, Erc1, Reck, Zbtb12, Slc9a9, Gm20695, Mocos, Oas1c, Gm20403, Wdr36, Rabl3,
2010315B03Rik, Dnajb6, Septin1, Agap3, Prkar2a, Ube4b, Copg2, Cops4, Ubp1, Cep152, Pdcd11, Clptm1l, Pdcd7, Plxna1, Sec61b, Fcf1, Tex261, Cldn12, Atad1, Hdac5, Mef2d, Hnrnph2, Epb41, Cplane2, Tmem214,
Gng7, Lhfpl2, Zfp655, Rnpc3, Fam193b, Chmp7, Rps27a, Adipor1, Scpep1, Acp6, Ripor2, Harbi1, 4930524J08Rik, Elapor2, Alg10, Cd6, Trib3, Tpr, Txnip, Spata13, Gpr132, Gnpnat1, Katnbl1, Coro7, Ppp1cb,
Dtx3l, Lrrc61, Tnpo3, Atp6v1f, Eef1a1, Tnk2, Polrmt, Slc4a2, Mmachc, Ltv1, Tbl3, Rgl2, Spdye4b, Arhgef4, Gin1, Zmynd11, Tuba8, Gpr137c, Pde4dip, Atp6v0b, Tcf19, Zfp609, Lsm2, Letm1, Uevld,
Ciao2a, Rdh14, Paip2, Tut4, Prkag1, Fbxo38, Xpo6, Tspyl4, Gosr2, Reep4, Uty, S100a2, Tmppe, Slpi, Ndor1, Ttf1, Dhrs2, Cdk1, Eif4e, Zfp51, Stat6, Gpr157, Cenatac, Zcchc9, Cd300c,
Ubc, Cacnb3, Wdr64, Fhad1, Marchf6, Ten1, Ppp2r5a, Dram2, Hmgn2, Lad1, Slc66a2, Kat8, Ccdc127, Ager, Dtnb, Spopl, Prc1, Mrps22, Slc28a2b, Gmpr2, Nuf2, Cdc6, Ccdc186, Rps7, Mef2c,
Mfsd2a, Hells, Trip13, Cotl1, Rdh12, Tmem175, Clcn3, Thoc3, Swt1, Trim39, Arhgap1, Kdm3a, Mtus1, Gnai3, Selp, Pi4ka, Exosc10, Dhx15, Cacybp, Vps33a, Hnrnph1, Mrpl33, Aldh3a2, Tspyl1, Snw1,
Smarca4, Bcl10, Zswim6, Alg12, Gltp, Cwc25, Gm21985, Tmem68, Spire2, Nfkbib, Macir, Cbl, Ube2b, Ccny, Slc25a23, Nkiras2, Pak1ip1, Shkbp1, Asah1, Lrrc8c, Txlna, Cyp4f17, Cyb5d1, Hspa1l, R3hcc1l,
Nat10, Pbdc1, Adh5, Zfp608, Ccl24, Lrrfip1, Pals1, Dhrs7, Adora3, Cacul1, Btaf1, Hlf, Fus, Gm527, Nrros, Reep3, Pole2, Zfp24, Ipo8, Entpd7, Borcs7, Ppp6c, Cap1, Eif4ebp2, Trappc5,
Sft2d1, Gmds, Elf2, Kxd1, Pno1, Ldha, Med1, Gpn1, Rasgrp2, St3gal6, Wipf1, Stk11, Arid1a, Ywhag, Pigyl, Gm5150, Vps26a, Rc3h1, Olfm4, Zfp60, Nrxn2, Stat5b, Ptch1, Arap1, Slc2a8,
Pcp4, Utp20, Polr2h, Sppl2b, Wdr59, Rpl31, Gga1, Ric8a, Ciart, Snai3, Cyth2, Sox13, L3mbtl3, Malt1, Arl11, Gstz1, Ifi47, Timm17b, Dcaf7, Cela3b, Mogat2, Atp6v1b2, Mbd4, Satl1, Trmt112,
Runx3, Gstp3, Ttc21a, Il20rb, Eaf2, Evi5, Dpp9, Jmjd8, Zfp707, Gpr65, Lbhd1, Plk3, Gbp7, Amn1, Pacc1, Tdrd3, Il1rn, Hira, Ndufaf7, Chtop, Hnrnpa1, Fmc1, Ndufb3, Tmc6, Mtch2,
Fbxl20, Dcaf1, Zfyve26, Glud1, Tef, Clk3, Prmt3, Adam15, Nr1h3, Usp36, Tmem183a, Myl6, Fchsd1, Niban2, Tnfrsf22, Rps6kb2, Dcaf6, Sprtn, Rhoa, Tinagl1, Tnip1, Ppp1r3f, Tlr5, Gabpa, Cdc123,
Lep, Psmb8, Gpr150, Pip4k2b, Ppil3, Erh, Gna11, Dnah1, Col11a2, Eif2s1, Fzd3, Pgap3, Acox3, Hsd17b10, Ago1, Rpl32, Tsacc, Creld1, Elf1, Nfic, Cd68, Taf5, Pck2, Rnft1, Tmed5,
Fam3a, Vipr1, Cyp4f13, Usp12, Rnase4, Asb3, Gm21969, Senp8, Pitpnc1, Got1, Ankrd9, Ptafr, Sf3a1, Psmd5, Ly6e, Wdr93, Smim22, Spata17, Hcar2, Htra1, Rab21, Snhg11, Lsm11, Gm10840, Aven,
Zbtb43, Paxip1, Ccdc191, Exoc5, Stk25, Zbtb2, Tmem63a, Cdkl2, Fam53a, Stk16, Nisch, H2az2, Cdc73, Atf3, Dag1, Lmna, C2, Ctdnep1, Praf2, Kif17, Ccr5, Ttc14, Naaa, Kctd18, Nup35,
Dhx36, Slc25a1, Arhgap21, Btk, L3mbtl2, Orm1, Dph1, Cyhr1, Trim56, Klc2, Psme3, Hspb9, Cyb561a3, Olfm2, Lig4, Cops5, Arhgef6, Fiz1, E2f8, Zfp458, Uqcc1, Lamtor1, Slc6a6, Mau2, Uchl3,
Polr3b, Rfc4, Zdhhc18, Gpc2, Vpreb1a, Btbd9, Dync2li1, Nmd3, Foxo4, Haus3, Spice1, Vim, Ssu72, Yipf6, Ube2q1, Saraf, Map2k4, Cd81, Cmss1, Fam72a, Tgds, 1700056E22Rik, Zkscan3, Ntn3, Plcg1,
Kcnq3, Ate1, Qtrt2, Timcc, Pcdh1, Rpl21, Smdt1, Cebpd, Rps14, Vsir, Syt2, Golga3, Srsf5, Manba, Prkra, Dmkn, Hmox1, Eif3e, Hfe, Hexim1, Hs2st1, Sbf2, Rps3a1, Erlin2, Emc7,
Icam2, Cd1d1, Agfg2, Tmed1, Wbp1, Il4i1, Pisd, Zfp467, Nupr1, Jkamp, Epb41l4b, Arhgap4, Katnal1, Rps3, Smarcad1, Elovl5, Psmb2, Asns, Luc7l, Gba1, Atp2c1, Zc3h18, Mcm7, Eef1e1, Sptan1,
Tspo, Iffo2, Dhx8, Slain2, Chchd5, Cntrob, Dram1, Dnah17, Maml1, Commd5, Gtpbp3, Naa35, Rpl29, Mettl4, Haus1, Akt1, Cspp1, Eif4e3, Tigar, Slc7a7, Cd47, Tnik, Cryba4, Plec, Psmd1,
Prepl, Foxs1, Rtn4, Eea1, Cd55, Itgb2, Gen1, Trpc4ap, Sumo1, Zfp748, Ip6k1, Dph6, Ap5s1, Fdxr, Sec61g, Ppdpf, Serinc3, 6030452D12Rik, Pet100, Thap3, Apobec1, Anxa1, Reep5, Casp4, Fgfr2,
Sumo2, Gm3625, Tnnt1, Cyb5rl, Cep250, Znhit2, Vamp8, Atr, Zgpat, Pheta2, Ascl5, Myh9, Ep400, BC049762, Wdr48, Camta1, Kctd13, Wdpcp, B3galt4, Atoh8, D930020B18Rik, Txndc16, Bud31, Adsl, Gm28042,
Srsf2, Faap20, Txndc9, Rpl36, Slc71a2, Bcas1, Osbpl9, Topbp1, Slfn8, Npff, Uqcc6, Leng8, Usp38, Lipa, Fli1, Ube3a, Apbb1ip, Phf5a, Samd8, Fam161a, Tmem131, Dnajc7, Suox, Tm9sf2, Mrpl19,
Yipf4, Tle4, Bola1, Pacrg, Dusp18, Nxt2, Pfdn6, Nme7, Hagh, Ppia, Mfn2, Aldh3b1, Suv39h1, Tmem229b, Pja2, Mtarc1, Rnf114, Hap1, Syngr1, Zc3h11a, P2ry6, Tapt1, Mrpl10, Gtf2h3, Iars1,
Cystm1, Srfbp1, Abcd2, Sin3b, Lrrc28, Slx9, Map3k11, Ddx60, Mrpl48, Atp5if1, Anxa3, H2ac4, Slc30a7, Abhd17a, Hoxa1, Guk1, Ccl27a, Mbd6, Aff1, Rnf39, Sdha, Cenpp, Zfp819, Atl2, Gapt,
Tmem258, Cyp4f18, Hmces, Ganc, Kctd12, Cep20, Smn1, C130050O18Rik, Tap1, Smg9, Hps6, Cox15, Utp23, Arpc4, Pcf11, S100a13, Ighv1-42, Pdap1, Nlrp3, Osbpl6, Cuedc2, E2f3, Smarcal1, Lyz2, Sectm1b,
Phip, Gaa, Ndrg1, Nup42, Pum3, Rbm8a, Cnppd1, Prdm9, Panx2, Ndufaf3, Map4k2, Snrpb, Myo18a, Mlkl, Tlcd2, Drc10, Slc37a4, Brd2, Tle3, Lysmd1, Necab2, Cdpf1, Tomm40, Rnasel, Acot4,
Polr2c, Sp100, Mlh1, Rab5a, Ywhaz, Gopc, Pds5a, Exoc8, Csf2rb, Dtnbp1, Slc7a6os, B2m, Gli1, Zfp846, Lpcat4, A130057D12Rik, Prpf8, Mia2, Mettl25b, Rita1, Gnas, Riox2, Dapk3, Zwilch, St8sia4,
Zfyve1, Brd4, Vps52, Kctd11, Esrra, Elp5, Gpn2, Ly75, Fbxo5, Elmod3, Surf6, Adcy10, Taco1, Lrrc27, Ppm1l, Vdac3, Elane, Zzz3, Cip2a, Znrf1, Bcap31, Abhd18, Sfswap, Gtf2f1, Noct,
Fancg, Rpl18a, Nlrc5, Sys1, Epx, Alg1, Hectd4, Hspbp1, Mon1b, Rtkn2, Dhrs9, Gtf2i, Afmid, Gm2a, Atp8b4, G6pc3, Spring1, Alg2, Oscp1, Inka1, Ppip5k1, Sde2, Rapgef3, Fbxl6, Ccm2l,
Sharpin, Sla, Slfn4, Il17ra, Entpd5, Adprh, Atp6v0a1, Mrpl28, F8a, Cenpc1, Pnisr, Atp12a, Dynll1, Nsun2, Aatk, Ears2, Susd6, Hivep3, Rfc3, Ndc1, Ergic3, Sf3a2, Fpgs, N4bp2l2, Tprg1l,
Nxpe3, Zfp420, Selenok, Ensa, Retnlg, Aifm1, Tmem38a, Plek, Zranb3, Tm9sf1, Mgat5, Prn, H2-T24, Slc11a1, Mib2, Slc6a19, Pbld2, Mob2, N4bp2l1, Mrpl27, Snx32, Rpl30, Gpatch3, Ssr3, Hebp2,
Bmx, Asb14, Gpr141, Mbd2, Inpp5k, Smim13, Asb7, Lrsam1, Jun, Ugt1a6b, P4htm, Mrpl44, Rsph3a, Ypel5, Prkacb, Atad3a, Cox18, Atf7, Orc3, Klhdc4, Snrpd3, Timm21, Actr2, S100a1, Kcnab1,
Ifnar1, Apobr, Slc31a1, Irf7, Gm49342, Phc3, Cirsr, Patl1, Prok2, Bace1, Ppil1, Hipk2, Pdcd2, Erp29, Zbtb7a, Mad1l1, Phf14, Fmo5, Resf1, Znhit1, Arl2bp, Fads6, Mark2, Sfr1, Trim21,
Elp3, Cdc27, Cmpk2, Riok1, Agrp, Cask, Slc2a4, Katna1, Actr1b, Csf2rb2, Clic1, Eeig1, Dnmt3l, Gpn3, Rtf2, Natd1, Cstdc6, Sh3bgrl, Usp34, Acp3, Plcg2, Aasdh, Crls1, Hdac10, Osbpl11,
Relt, Zfp622, Ppp1r12c, Uqcr10, Mmp8, Dtwd1, Rars2, Klhdc10, Fosb, Tprn, Tmem33, Thap7, Limd2, Olr1, Rhot2, P2ry14, Gtpbp4, Gucd1, Faf1, Ets1, Apoe, Wdr77, Wbp2, Cep55, Swsap1,
Tmem44, Zmat5, Jak1, Amotl2, Ppih, Ifnar2, Zfp598, Flot2, Ercc8, Rab29, Alg13, Ppm1f, Tcam1, Scaf11, Slc17a5, Syngr2, Nucb1, Nckap1l, Abcc2, Ube2c, Serinc4, Trpv2, Ada, Zfp652, Lin54,
Kcnip2, Yeats2, Rpl15, Shb, Hnrnpll, Lman2l, Pole3, Pcbp2, 4933430I17Rik, Nceh1, Mt1, Ift38, Colgalt1, Sypl1, Zfp689, Chrne, Slc37a1, Senp3, Sf3b6, Tuba4a, Fundc1, Fam32a, Aktip, 9130213A22Rik, Sstr3,
Gm20547, Mdm4, Ube2k, Glrp1, Tra2b, Sh3tc1, Ndufaf2, Gnat2, Rmdn2, Fam53b, Tbc1d13, Slc25a46, Cd164, Prodh2, Gtf3c6, Hmgxb3, Nfya, Anapc16, Robo3, Lrrc14, Usp16, Adss1, Med20, Erich1, Pik3cd,
Osgin1, Zfc3h1, Gpr108, H2-T10, Prmt5, Mastl, Pdcd6, Dipk1b, Clec4e, Bola2, Wnk1, Oxsr1, Pex10, Fmr1, Pcmtd1, Gda, Prkcb, Zfp790, Snapc2, Pigm, Usp45, Jpt1, Dpagt1, Prr12, Trim45,
Inip, Mettl16, Stam, Cmtm8, Atg101, Sh3bp1, Nphp4, Prdm15, Ctsz, Cyth1, Dennd10, Tmbim4, Cped1, Kdm4c, Frg2f1, Hipk3, Ezr, Ppp1r11, Cdc26, Fuca2, Mbtps2, Rpn2, Ufd1, Smpd3, Sil1,
Cdk9, Sp2, Mrtfa, Mtr, Klhl6, Trmt10a, Mapre1, Oxnad1, Lmo4, Rsl1d1, Rspry1, Ddx39b, Rbm15b, Lrrc66, Vps35l, Ap5m1, Pfkfb3, Pfkfb4, Prps1l1, Thyn1, Zc2hc1a, Hmbox1, Ankrd13c, Ptk2b, Fitm2,
Tbccd1, Rnf138, Ppp2cb, Stard9, Cd82, Ptges3l, Casp7, Rbm26, Cuedc1, Limk2, Dap, Gm20517, Adcy7, Pnp2, Usp5, Ppp1r15a, Il3ra, Nmt2, Fkbp8, Hc, Sack1a, Rgl1, Vcpip1, Asxl2, Slc25a10,
Rnf40, Slc41a2, Ipo13, Slc39a8, Klhl33, Btbd10, Atp1a1, 4930544D05Rik, Pxmp4, Amz2, Slc25a3, Ctsh, Naa38, Kif15, Map3k20, Ppp1r9b, Ubxn2a, Ankle2, Ufsp1, Sptbn4, Dtx3, Srsf10, Man1b1, Bcl2l15, Eif6,
Gata1, Selenot, Hps1, Dtwd2, Gla, Eml6, Cfap57, Snu13, C3, Sugt1, Mxd3, Cggbp1, Tal2, Fxr2, Cdca8, Brca1, Jade1, Iqgap1, Ptbp3, Pygo2, Uxs1, Acss2, Rab30, Hjurp, Smarcd2,
Aldh6a1, Rragc, Stx16, Pttg1ip, Zdhhc24, Naa50, Tfb1m, Septin10, Ntng2, Rab11fip5, Ino80, Akap13, Ints4, Timm10b, Ssc4d, Marveld1, Smad4, Chd1, Pank3, Panx1, Bicdl1, Phpt1, Zfp260, Ankrd44, Trappc2b,
Tomm40l, Gcnt1, Rnaseh2c, Itgb2l, Mef2a, Eif3d, H2ac18, Eid2b, Rpl4, Il18bp, Zfp984, Fnta, Limk1, Tab1, Zfp595, Cdkl3, Rpl41, Rpl27, Mospd2, Sdhd, Usp28, Spns3, Ccdc22, Ropn1l, Idua,
Pik3r5, Lmbr1l, Gtf3c4, Trp53bp1, Gan, Paics, Itga2b, Sgf29, Ubn2, Zfr2, Thrap3, Ffar2, Napa, Zfp661, Fam120b, Ifrd1, Acp1, Col4a2, Ift122, Ubash3b, Csf3r, Ruvbl2, Eif4g1, Syncrip, Tlnrd1,
Tmem25, Nr2c1, Polm, Naip2, Atxn7l1, Antkmt, Cmtr2, BC025920, Dnaja2, Slc16a13, Yif1b, Mfsd8, Arhgap24, Zfp1, Nr4a1, Ldlrad3, Prr13, Dynlt3, Triobp, Tstd3, Grn, Heatr5b, Lime1, Coa7, Cytip,
Proca1, Sfn, Fancm, Rufy4, Ptges, Cnn3, Trappc4, Snx20, Brcc3, Tnfsf13b, 2610021A01Rik, Cox6a1, Cd80, Abraxas1, Gm9903, Hacd2, Eif4g2, Shprh, Slc35a5, Bbs9, Eml2, Aak1, Ap5z1, St6gal1, Scaf1,
Tfap4, Scrn3, Gm5444, Pelp1, Dnase1l1, Pop4, Rmdn1, Acat3, Dld, Rnf166, Ankmy2, Pla2g6, Arrdc3, Tbce, Inpp4b, Map3k14, Arid4b, Ppme1, Dars2, Ubb, Rps9, Cdca2, Fdft1, Tnfaip6, Tnfaip1,
Fbxo27, Gtpbp8, Rc3h2, Prkx, Traj57, Nudt1, Tm2d2, Vcl, Wdr7, Map3k3, Unc13d, Lhx1, Psme4, Srp14, Sat1, Fos, Cdk17, Rab40c, Idh3g, Mrm1, H2bc14, Derl1, Zeb2, Pram1, Zfp954,
Slc25a25, Asrgl1, Lars1, Homez, Pknox1, Abca16, Cnot10, Poln, Fgd3, Ccni, Fam76b, Psmd8, Ube2h, Hmgcr, Gak, Mtmr4, Acat2, Nt5c, Gstcd, Map3k8, Sertad2, Dcun1d4, Fryl, Fbp1, Zdhhc13,
Hnrnpa3, Ehd4, Wdr6, Dhdds, Zfp568, Ubqln1, Hspa4, Itprip, Sh3kbp1, Nmbr, Slc25a39, 2410002F23Rik, Uap1l1, Stard8, Il1r2, Coa6, Emg1, Ap3s1, Fbxo15, Sgtb, Fam161b, Nup133, Ccdc8, Rbm7, Gm11175,
Nubp2, Kntc1, Coasy, Dctn3, Rbm12, Slc1a5, Qsox1, Stfa3, Vapa, Ift56, Ndufc2, Cst3, Creb1, Orai2, Rarres2, Dusp7, Adam28, Adrb2, Lcp1, Fn3k, Pak6, Nhlrc1, Reep6, Pik3ip1, Stk10,
Nudcd3, Cdv3, Cux1, Nr3c2, Setd6, Yeats4, Pou4f1, Mpzl3, Msto1, Lig1, Wars1, Glrx2, Rbm4, Gosr1, Rps4x, Atp6v1d, Rpgrip1, Dck, Cdt1, Nfatc3, R3hdm1, Atg4a, Ltf, Tarm1, Heatr1,
Prrg2, Cyp27a1, Il36b, Mpp7, Clec4a1, Igfbp4, Tbc1d10c, Ints6l, Hipk1, Rps25, Atrnl1, Prr14l, Pbxip1, Zfp266, Ireb2, Exoc1, Dnajc16, Usf3, Tgfa, Krr1, Ing4, Tyro3, Sowahd, Ppfibp2, Mocs3,
Taz, Bcl2l11, Dolpp1, Slc1a1, Exosc9, Rpe, Syk, Sirpb1b, Tmem242, Sir2l1, Gabarapl2, Zfp747l1, Eif5a2, Gabpb1, Serac1, Ptgs1, Smndc1, Atp2b2, Pwp2, Cabyr, Chst15, Cdh24, Esco2, Dnal4, Szt2,
Chil5, Zfp180, Suclg1, Actn1, Ercc1, Mc5r, Rwdd2b, Sfxn5, Pgam1, Ints3, Rnf20, Cnot8, Birc5, Abca7, Neurl4, Ipo5, Yju2b, Ecsit, Mfap1a, Rad1, Egr2, Atp5pd, Imp4, Pdcd10, Sinhcaf,
Abhd11, Sgk1, Cdc50a, Sbf1, Ucp2, Gtf2f2, Or13j1, Mapkapk3, Aire, Ska1, Uqcrc1, Ncf4, Smim7, Dnajc4, Zbtb7b, G6pdx, Mapkapk2, Exosc4, Rnmt, Serpinb6a, Per2, Adat1, Mapkapk5, Ffar4, Tk2,
Tnfrsf21, Cert1, Xpc, Tsn, Il1r1, Ctnnd1, Cd300ld, Polr2m, Tnip2, Phb2, Numb, Arrdc1, Enpp2, Cat, Oser1, Nostrin, Gm43720, Mafk, Tent5b, Nudt14, Casp3, Foxo1, Ttyh2, Pde12, Nup58,
Ankrd33, Rnasek, Mien1, Tmem41b, Ptges2, Rhbdd3, Tmem184c, Fbxo28, Rsad2, Lrwd1, Sirt2, Gfod2, Cdkn2d, Racgap1, Rpp14, Llgl1, Rps17, Smpd2, Bloc1s2, Naa15, Rrn3, Pex5, Tnni3, Mzf1, Slx4,
Card9, Iqsec1, Cracr2b, Lyzl6, Dap3, Rps15a, Stfa2l1, Zbtb24, Mta3, P2ry12, Borcs8, Tex14, Pold1, Pgp, Polr2j, Rmp64, Clcc1, Per3, Pradc1, Nedd9, Krt83, Gtpbp2, Piezo1, Rmnd5b, Rtl5,
Zfp326, Slc16a10, Glyr1, Ift70a1, Gstm1, Srpk2, Sephs2, Slc23a2, Slc25a29, Sin3a, Zfp382, Dnaaf19, Traip, Tmx4, Kif11, Snd1, Rnf150, Kmt2b, Kbtbd7, Cd101, Nav2, Nifk, Mad2l1, Srrm3, Yrdc,
Slc7a5, Wdr45b, Oplah, Gapdh, Wnt5b, H2ax, Sema4a, Apbb3, Ints9, Galnt10, Bub3, Yars1, Rplp2, Coro1a, Coq7, Gm10384, Chpt1, Adtrp, Ranbp2, Gm28036, Ccl6, Ankrd13d, Pfdn2, Tmem86a, Atg16l1,
Spag9, Gpaa1, Atp7b, Stimate, Hoxa7, Napsa, Rfxap, Ttc3, Lrig2, Appl1, Spry4, Foxp1, Alkbh4, Rad9b, Kti12, Znhit3, Zfp516, Agpat2, Zfand4, Ccnh, Scamp1, Fut7, Alkbh5, Soat2, Mrpl12,
Zfp207, Oas1b, Kpna2, Utp25, Dop1b, Pira13, Zfp407, Ccdc117, Hgh1, Extl3, Calm1, Prkab1, Fahd2a, Sphk2, Edn1, Set, Megf9, 4933424G06Rik, Mtarc2, Plag1, Ldlr, Mis12, Pi4k2b, Hsd17b12, Rab6a,
Zfp784, Rbbp5, Lrrc8a, Slc9a4, Egf, Rcc1, Amy1, Tnrc6a, Gfer, Psd4, Dctn2, Apmap, Dnaaf11, Pcnp, Fam151b, B3galnt2, Zfp677, Tysnd1, Fbxo47, Agrn, Psmc6, Rrs1, Cnot1, E2f4, Zfand3,
Comtd1, Snapc3, Phldb2, Grm8, Gdpgp1, Supt3, Rnf149, Coq5, Arhgap30, Pde7b, Plekhj1, Katnal2, Ndufs8, Slc38a6, Midn, Cd302, Gm20661, Hnrnpu, Ddx3y, Akap8l, Mib1
